# ZBED4 (zinc finger BED-type containing 4)

Organism: Homo sapiens
Source: ChEA3 tissue library, endocrine glands
Content: genes co-expressed with the factor in samples of this tissue

Co-expressed genes (300):
NSMAF, G3BP1, MAPKAP1, MPZL1, SNX7, POLR2B, AIDA, TOPBP1, SUCO, WAPL, GTF3C4, C18orf54, BICD2, BBS7, MSANTD3, XRN2, SMC3, FLNA, MED1, EIF4G2, NRAS, EIF3A, ARMC1, OXSR1, EIF3B,
TPR, DDX21, BPNT2, PRDM10, RRAS2, NSUN2, AGPS, MCMBP, RBFOX2, FAF2, CPNE3, CEMIP2, IARS1, DESI2, RACGAP1, FAM120A, ITGB1, KPNA3, PPP4R1, HEATR1, PSMD5, PRKDC, UBE3C, NDC1, DZIP1L,
FZD6, XPO4, SLC7A1, KIF21A, PKM, ADAM9, VAMP7, UCK2, NDST1, KPNB1, JPT2, CDC73, SOCS6, CSGALNACT2, VPS35, PRKCE, NONO, ZFP91, CAMSAP2, MTMR2, CEP85, ENO1, SMG5, IPO7, SEPTIN11,
DDX18, PLK2, POGK, NEK6, MAK16, UHMK1, EPRS1, DHX9, ZBTB18, MTMR1, ZIC5, FAM168B, CUL2, NCAPD2, NUP188, WWC2, IPO11, ENTPD7, PAK2, PAPOLA, ABCA12, ANKRD33B, DHX15, TAF5L, URB2,
NBN, MYO1B, ASAP1, SMIM13, CNOT1, ZBTB39, SH3GLB1, ATXN1L, TAF4, RALGPS2, ACTN1, CYFIP1, ARPP19, C12orf75, VCPIP1, LAMC1, TNPO1, CDC42BPA, TAB2, RP11-187C18.3, LRPPRC, VARS1, CLIC4, DYNC1H1, PPP3R1,
ALPK2, ANAPC1, HPS3, SRPK1, RUMY4, KIFC1, AC243687.1, GZF1, SART3, AHCTF1, RAB35, POLG, LUZP1, ACTR2, USP32, CHD1L, MYO1E, FIGNL1, ASCC3, PLEC, MTDH, AGFG1, TSN, VDAC1, LSM14B,
KIRREL1, AC090094.1, PSMD2, TRIM37, ATP11B, APPL1, FBXO28, IRAK1, EFR3A, WNT5B, TRIP12, STAC, IPO9, SHOC2, FASTKD2, CAMSAP1, GALNT14, NCAPH, HDGF, CENPE, SEPTIN10, CTDP1, CDCA8, LBR, CLTC,
MIS18BP1, EXOC8, GPR180, SP1, ECPAS, POLR1A, BNC1, IPO5, KIF15, TRAPPC10, QSER1, ATE1, XRCC4, AC108463.2, CRK, SLK, NCAPG, AP1G1, ANKRD27, NOLC1, PLXNA1, TRIO, QSOX2, PRRC2C, PRKD3,
TRNP1, METTL13, FAM199X, CDC23, RAD21, NCAPD3, UAP1, ACLY, CDCA2, FHIP2A, USP24, MFHAS1, SERBP1, NCKAP1, TRAM1, SACK1D, CCNA2, LRRC59, PSMD3, COPA, HCFC1, PRRC2B, HNRNPR, WDFY1, FOXO3B,
PPP2R5E, TRIM25, FGF2, RFK, MTOR, STT3B, RAD23B, CPSF6, AP2B1, SERTAD4, SRSF1, POLA1, TUBB, CEP55, FJX1, ALCAM, MTFR1, PACC1, ANLN, SH3KBP1, KIF4A, TBK1, TMEM250, TASOR2, AREL1,
SLCO1B3, KIF11, EPHA2, MGAT5B, SLC36A4, EIF4G1, SYDE1, PHF19, CNOT6, TGFBRAP1, PICALM, HMMR, MTFR2, SF3A3, RIPK1, CKAP2, NSD2, USP7, RP5-862P8.2, TMED7, PANX1, TENT4A, MAPK8, PDS5A, DIS3,
IPO4, CDC25C, ZBTB38, ZDHHC7, MTHFD2, HCN2, ASPM, CCNYL1, POLR3G, NPLOC4, PKHD1, CH17-296N19.1, MYH9, RAP1GDS1, NUF2, RAI14, PIP5K1A, ZC3H4, CTPS1, TUBA1C, XPO6, PDGFC, INO80, PLEKHA8, IARS2
